Organism: Gallus gallus
Source: miEAA, miRBase Seed family mature

microRNAs (1):
gga-miR-1760

microRNA set: ACCUCCU
